Gene set: TG(24:0/18:3(9Z,12Z,15Z)/20:3n6)
Species: Homo sapiens
Database: Harmonizome dataset HMDB Metabolites of Enzymes
Link: http://www.hmdb.ca/metabolites/HMDB47569
Set type: metabolite
Association: protein-metabolite associations by manual literature curation
Measurement: association by literature curation

Genes (34):
- MOGAT1 (monoacylglycerol O-acyltransferase 1)
- CES1 (carboxylesterase 1)
- APOA5 (apolipoprotein A5)
- PNLIP (pancreatic lipase)
- LIPA (lipase A, lysosomal acid type)
- APOA1 (apolipoprotein A1)
- MOGAT2 (monoacylglycerol O-acyltransferase 2)
- APOC3 (apolipoprotein C3)
- P4HB (prolyl 4-hydroxylase subunit beta)
- MGLL (monoglyceride lipase)
- CEL (carboxyl ester lipase)
- CD36 (CD36 molecule (CD36 blood group))
- CPT1A (carnitine palmitoyltransferase 1A)
- PNLIPRP2 (pancreatic lipase related protein 2 (gene/pseudogene))
- CPT1B (carnitine palmitoyltransferase 1B)
- SLC27A1 (solute carrier family 27 member 1)
- DGAT2 (diacylglycerol O-acyltransferase 2)
- PNPLA4 (patatin like domain 4, phospholipase and triacylglycerol lipase)
- LIPG (lipase G, endothelial type)
- LPL (lipoprotein lipase)
- LIPF (lipase F, gastric type)
- PNPLA3 (patatin like domain 3, 1-acylglycerol-3-phosphate O-acyltransferase)
- MOGAT3 (monoacylglycerol O-acyltransferase 3)
- APOE (apolipoprotein E)
- APOB (apolipoprotein B)
- LIPC (lipase C, hepatic type)
- PNLIPRP1 (pancreatic lipase related protein 1)
- CETP (cholesteryl ester transfer protein)
- MTTP (microsomal triglyceride transfer protein)
- PLB1 (phospholipase B1)
- APOA4 (apolipoprotein A4)
- LIPE (lipase E, hormone sensitive type)
- CPT2 (carnitine palmitoyltransferase 2)
- DGAT1 (diacylglycerol O-acyltransferase 1)
